# thiamine-phosphate diphosphorylase activity

Organism: Schizosaccharomyces pombe
Source: Gene Ontology annotations
Aspect: molecular function
Evidence codes: IBA biological aspect of ancestor; IEA electronic annotation

Catalysis of the reaction: 4-amino-2-methyl-5-diphosphomethylpyrimidine + 4-methyl-5-(2-phosphoethyl)-thiazole + H+ = diphosphate + thiamine phosphate.

Genes annotated directly (1):
- thi4 (bifunctional thiamine-phosphate dipyrophosphorylase/hydroxyethylthiazole kinase): enables, IEA; IBA

Identifier: GO:0004789
Synonyms: thiamin-phosphate diphosphorylase activity; thiamin-phosphate pyrophosphorylase activity; thiamine-phosphate pyrophosphorylase activity
Parent terms: is a transferase activity, transferring alkyl or aryl (other than methyl) groups
